Set: SNF4
Organism: Saccharomyces cerevisiae
Source: YeastEnrichr library PPI Hubs BioGRID 2018
Set type: interaction partners of the named gene

Genes (59):
ACF4, AKINBETA1, APC4, AT4G16360, ATG5, BFR1, BMH1, BRE5, BUB3, CDC14, CDC33, CDC5, CKA1, CKB1, COQ5, CRM1, DHH1, ELC1, GAL83, GCD7, GIM3, GPH1, HRK1, HSP82, HXK2,
KIN10, KIN11, KIP3, LSC1, MDV1, MMS22, NPR1, PRKAB1, PRR2, PST2, PUF2, RAD30, RCK1, REC8, REG1, ROD1, RPC82, SAK1, SDS22, SIP1, SIP2, SNF1, SNF4, SSA1, SSA2,
SSB1, SSB2, SSC1, TDA1, TOS3, UBP3, VAM6, YJL114W, YPT7
